Blumeria hordei: curated Gene Ontology annotations
Source: UniProt-GOA
Evidence codes: ISS sequence or structural similarity

extracellular region (cellular component, GO:0005576)
- CUT1 (Cutinase): located in, ISS

peroxisomal matrix (cellular component, GO:0005782)
- CAT1 (Catalase): located in, ISS

cutinase activity (molecular function, GO:0050525)
- CUT1: enables, ISS
